Organism: Rattus norvegicus
Source: Rat Genome Database disease ontology annotations
Evidence codes: ISO sequence orthology

Genes annotated directly (2):
- Hoxa11 (homeobox A11): ISO from OMIM; ISO from ClinVar PMID:25741868
- Mecom (MDS1 and EVI1 complex locus): ISO from ClinVar PMID:25741868

Disease: Radioulnar Synostosis with Amegakaryocytic Thrombocytopenia 1
Thrombocytopenia that progresses to pancytopenia, in association with congenital proximal fusion of the radius and ulna that results in extremely limited pronation and supination of the forearm. (OMIM)
Identifier: DOID:9006251
Synonyms: HOXA11-RELATED CONDITION; RUSAT1
Parent terms: is a Radioulnar Synostosis with Amegakaryocytic Thrombocytopenia
